Organism: Homo sapiens
Source: CellMarker 2.0
Tissue: Endometrium
Condition: normal

Marker genes (1):
- CD79A (CD79a molecule): experiment (PMID 31829938)

Cell type: B cell, Endometrium
Cell Ontology: CL:0000236
Papers: Single cell transcriptional signatures of the human placenta in term and preterm parturition. eLife 2019 (PMID 31829938)
